Organism: Homo sapiens
Source: DSigDB
Evidence: approved drug, ChEMBL activity

Targets (1):
- KDM4A (lysine demethylase 4A): Potency 50118.7 nM

Compound: Enalapril maleate
